CTC-228N24.3
Homo sapiens, miEAA, NPInter precursor

microRNAs (8):
hsa-mir-6838, hsa-mir-122, hsa-mir-6807, hsa-mir-216b, hsa-mir-150, hsa-mir-24-1, hsa-mir-107, hsa-mir-320a
